# Perrault syndrome 6

Organism: Mus musculus
Source: Alliance of Genome Resources disease annotations
Evidence codes: IEA electronic annotation

A Perrault syndrome that is characterized by sensorineural deafness in both males and females, with females also presenting with ovarian dysgenesis resulting in amenorrhea and infertility and that has material basis in homozygous mutation in the ERAL1 gene on chromosome 17q11.

Associated genes (1):
- Eral1 (Era like 12S mitochondrial rRNA chaperone 1): implicated via orthology, IEA based on ERAL1 (Hsa)

Identifier: DOID:0080256
Synonyms: PRLTS6
Parent terms: is a Perrault syndrome
